Curated Gene Ontology annotations of one organism
Evidence codes: IDA direct assay; IPI physical interaction

cellulose catabolic process (biological process, GO:0030245)
- cbhA (Endoglucanase): involved in, IDA PMID:14756552
- celN (Endoglucanase): involved in, IDA PMID:12624213
- celY (CBM3 domain-containing protein): involved in, IDA PMID:17227469

polysaccharide catabolic process (biological process, GO:0000272)
- celK (Cellulose 1,4-beta-cellobiosidase): involved in, IDA PMID:10464199

xylan catabolic process (biological process, GO:0045493)
- xynC (Beta-xylanase): involved in, IDA PMID:9209040

xyloglucan catabolic process (biological process, GO:2000899)
- xghA (Xyloglucanase Xgh74A): involved in, IDA PMID:16207921

cellulase activity (molecular function, GO:0008810)
- celT (Glucanase): enables, IDA PMID:12172609
- celN: enables, IDA PMID:12624213

cellulose 1,4-beta-cellobiosidase activity (molecular function, GO:0016162)
- cbhA: enables, IDA PMID:14756552
- celK: enables, IDA PMID:10464199
- celO (cellulase): enables, IDA PMID:11782517

cellulose binding (molecular function, GO:0030248)
- celO: enables, IDA PMID:11782517

protein binding (molecular function, GO:0005515)
- xynY (Endo-1,4-beta-xylanase Y): enables, IPI with UniProtKB:Q06851 PMID:14623971; enables, IPI with UniProtKB:Q06851 PMID:17360613

xylan endo-1,3-beta-xylosidase activity (molecular function, GO:0033905)
- xynC: enables, IDA PMID:9209040

xyloglucan-specific endo-beta-1,4-glucanase activity (molecular function, GO:0033946)
- xghA: enables, IDA PMID:16207921

cellulosome (cellular component, GO:0043263)
- xghA: located in, IDA PMID:16207921
- xynY: located in, IDA PMID:7717969

extracellular region (cellular component, GO:0005576)
- celK: located in, IDA PMID:8664281

Organism: Acetivibrio thermocellus
